# skeletal myofibril assembly (GO:0014866)

Organism: Danio rerio
Source: FishEnrichr library GO Biological Process 2018
Set type: genes annotated to a Gene Ontology biological process

Genes (32):
- alpk3a (alpha kinase 3a)
- hmcn2 (hemicentin 2)
- hsp90aa1
- igfn1
- lmod3 (leiomodin 3 (fetal))
- mef2ca (myocyte enhancer factor 2ca)
- mef2d (myocyte enhancer factor 2d)
- mybpc1 (myosin binding protein C1)
- mybpc2a (myosin binding protein Ca)
- mybpc2b (myosin binding protein Cb)
- mybpc3 (myosin binding protein C3)
- mybpha (myosin binding protein Ha)
- mybphb (myosin binding protein Hb)
- mylka (myosin, light chain kinase a)
- mylkb (myosin light chain kinase b)
- myo18aa (myosin XVIIIAa)
- myo18ab (myosin XVIIIA b)
- myom1a (myomesin 1a (skelemin))
- myom1b (myomesin 1b)
- myom2a (myomesin 2a)
- myom2b (myomesin 2b)
- myom3 (myomesin 3)
- obsl1a (obscurin like cytoskeletal adaptor 1a)
- obsl1b (obscurin like cytoskeletal adaptor 1b)
- popdc1 (popeye domain cAMP effector 1)
- smyd1a (SET and MYND domain containing 1a)
- smyd1b (SET and MYND domain containing 1b)
- smyhc1 (slow myosin heavy chain 1)
- styxl2 (serine/threonine/tyrosine interacting like 2)
- tmod4 (tropomodulin 4 (muscle))
- tpcn2 (two pore segment channel 2)
- ttn.2 (titin, tandem duplicate 2)
